Gene list: Adherens Junction Organization (GO:0034332)
Species: Homo sapiens
Database: Enrichr library GO Biological Process 2026
Set type: genes annotated to a Gene Ontology biological process
Resource: http://www.geneontology.org/

Genes (40):
- ACTB (actin beta)
- AFDN (afadin, adherens junction formation factor)
- CDH1 (cadherin 1)
- CDH10 (cadherin 10)
- CDH11 (cadherin 11)
- CDH12 (cadherin 12)
- CDH13 (cadherin 13)
- CDH15 (cadherin 15)
- CDH17 (cadherin 17)
- CDH18 (cadherin 18)
- CDH19 (cadherin 19)
- CDH2 (cadherin 2)
- CDH20 (cadherin 20)
- CDH22 (cadherin 22)
- CDH24 (cadherin 24)
- CDH26 (cadherin 26)
- CDH3 (cadherin 3)
- CDH4 (cadherin 4)
- CDH5 (cadherin 5)
- CDH6 (cadherin 6)
- CDH7 (cadherin 7)
- CDH8 (cadherin 8)
- CDH9 (cadherin 9)
- CDHR3 (cadherin related family member 3)
- CSK (C-terminal Src kinase)
- CTNNB1 (catenin beta 1)
- DSG3 (desmoglein 3)
- FERMT2 (FERM domain containing kindlin 2)
- FLOT1 (flotillin 1)
- INAVA (innate immunity activator)
- JAM3 (junctional adhesion molecule 3)
- MTSS1 (MTSS I-BAR domain containing 1)
- PAK2 (p21 (RAC1) activated kinase 2)
- PIP5K1C (phosphatidylinositol-4-phosphate 5-kinase type 1 gamma)
- RAMP2 (receptor activity modifying protein 2)
- SMAD7 (SMAD family member 7)
- TBCD (tubulin folding cofactor D)
- TJP1 (tight junction protein 1)
- VCL (vinculin)
- ZNF703 (zinc finger protein 703)
